P5.paap
Caenorhabditis elegans, Alliance of Genome Resources curated wild-type expression

Posterior daughter cell of P5.paa, fuses into hermaphrodite vulA syncytium.

Identifier: WBbt:0004482
Parent terms: is a vulval syncytia precursor

Genes expressed here (1):
- nhr-57 (Nuclear hormone receptor family member nhr-57): (Nematoda Life Stage, in situ reporter) PMID:31126994
